germline proliferation variant
Caenorhabditis elegans, WormBase phenotype annotations

Nuclear divisions in the germ line are either expanded are reduced compared to control.

Identifier: WBPhenotype:0000823
Synonyms: germ line proliferation abnormal
Parent terms: is a germ cell development variant
Child terms with annotated genes: fewer germ cells (99); germ cell arrest (7); hermaphrodite germline proliferation variant (5); male germline proliferation variant (13); tumorous germline (89); germ cell mitosis variant (54)

Genes whose perturbation gives this phenotype (79):
- ccf-1 (CCR4-NOT transcription complex subunit 7): (RNAi) WBPaper00026675
- epn-1 (ENTH domain-containing protein): (RNAi) WBPaper00024593
- pro-3 (Protein SDA1 homolog): (allele) WBPaper00028280
- cdk-1 (Cyclin-dependent kinase 1): (RNAi) WBPaper00048780
- lag-2 (Protein lag-2): (allele) WB:WBVar00241099
- his-24 (Histone 24): (RNAi) WBPaper00004630
- mrg-1 (Mortality factor related protein 1): (RNAi) WBPaper00028985; (RNAi) WBPaper00046299
- ints-1 (Integrator complex subunit 1 RPB2-binding domain-containing protein): (allele) WBPaper00002829
- cgh-1 (ATP-dependent RNA helicase cgh-1): (RNAi) WBPaper00004905
- glp-1 (glp-1/Notch intracellular domain): (allele) WBPaper00001423; (allele) WBPaper00032182; (allele) WBPaper00035429; 2 more
- fbf-1 (Fem-3 mRNA-binding factor 1): (RNAi) WBPaper00026645
- pab-1 (Polyadenylate-binding protein): (allele) WBPaper00036731
- nst-1 (Guanine nucleotide-binding protein-like 3 homolog): (allele) WBPaper00032132
- aak-2 (5'-AMP-activated protein kinase catalytic subunit alpha-2): (RNAi) WBPaper00027027
- tat-5 (Phospholipid-transporting ATPase;putative phospholipid-transporting ATPase tat-5): (allele) WBPaper00032450
- gld-1 (Female germline-specific tumor suppressor gld-1): (RNAi) WBPaper00005966; (RNAi) WBPaper00027619
- gld-3 (Defective in germ line development protein 3): (allele) WBPaper00059676
- eef-1A.1 (Elongation factor 1-alpha): (allele) WB:WBVar00241017
- let-544: (allele) WBPaper00002829
- daf-18 (Phosphatidylinositol 3,4,5-trisphosphate 3-phosphatase and dual-specificity protein phosphatase daf-18): (allele) WBPaper00027346
- cdc-25.1 (M-phase inducer phosphatase cdc-25.1): (RNAi) WBPaper00005131; (RNAi) WBPaper00032175
- capg-1 (Condensin complex subunit capg-1): (allele) WBPaper00032450
- spk-1 (Serine/threonine-protein kinase spk-1): (RNAi) WBPaper00004476
- K10D2.5 (uncharacterized protein): (allele) WBPaper00039858
- 21ur-12960 (ncRNA): (allele) WBPaper00032450
- emb-1 (Anaphase-promoting complex subunit emb-1): (allele) WBPaper00039858
- sma-6 (Serine/threonine-protein kinase receptor sma-6): (RNAi) WBPaper00051279
- sel-8 (Protein lag-3): (RNAi) WBPaper00004120; (RNAi) WBPaper00004207
- sygl-1 (Ecdysone-induced protein 74EF): (RNAi) WBPaper00044909
- rbx-1 (RING-box protein 1): (RNAi) WBPaper00006218
- F26D10.24 (ncRNA): (RNAi) WBPaper00042428
- hsp-1 (Heat shock protein hsp-1): (RNAi) WBPaper00042428
- pop-1 (Protein pop-1): (allele) WBPaper00005116
- let-513: (allele) WBPaper00002829
- atx-2 (Ataxin-2 homolog;Sm domain-containing protein): (RNAi) WBPaper00024551; (RNAi) WBPaper00024364
- T23G11.10 (uncharacterized protein): (RNAi) WBPaper00027619
- cid-1 (4Fe-4S ferredoxin-type domain-containing protein): (allele) WBPaper00039858
- glp-4 (Valine--tRNA ligase): (allele) WB:WBVar00000460
- inx-21 (Innexin): (allele) WBPaper00045691
- div-1 (DNA polymerase alpha subunit B): (RNAi) WBPaper00054520
- cul-5 (Cullin-5): (RNAi) WBPaper00028947
- kdp-1 (KASH (Klarsicht/ANC-1/Syne Homology) Domain Protein): (RNAi) WBPaper00035039
- pri-2 (DNA primase large subunit): (RNAi) WBPaper00054520
- let-367: (allele) WBPaper00002829
- D2045.5 (non-specific serine/threonine protein kinase): (RNAi) WBPaper00024551; (RNAi) WBPaper00024364
- folt-1 (Folate transporter 1): (allele) WBPaper00036214
- elc-1 (Elongin-C): (RNAi) WBPaper00026616
- meg-1 (Protein meg-1): (allele) WBPaper00031440
- pri-1 (DNA primase small subunit): (RNAi) WBPaper00054520
- prg-1 (Piwi-like protein 1): (allele) WBPaper00031961; (RNAi) WBPaper00003335
- C06H2.7 (F-box domain-containing protein): (allele) WBPaper00036214
- cki-1 (Cyclin-dependent kinase inhibitor 1): (RNAi) WBPaper00003201
- pola-1 (DNA polymerase): (RNAi) WBPaper00054520
- misc-1 (Mitochondrial 2-oxoglutarate/malate carrier protein): (allele) WBPaper00038273
- nos-2 (Nanos-type domain-containing protein): (RNAi) WBPaper00038112
- fbf-2 (Fem-3 mRNA-binding factor 2): (RNAi) WBPaper00026645
- pro-2 (Nucleolar complex protein 2 homolog): (allele) WBPaper00028280
- kle-2 (Condensin-2 complex subunit kle-2): (allele) WBPaper00032450
- elb-1 (Ubiquitin-like domain-containing protein): (RNAi) WBPaper00026616
- mre-11 (Double-strand break repair protein mre-11): (RNAi) WBPaper00006262
- smc-4 (Structural maintenance of chromosomes protein 4): (allele) WBPaper00032450
- mes-1 (Protein mes-1): (allele) WB:WBVar00000461
- smn-1 (Tudor domain-containing protein): (RNAi) WBPaper00003775
- gls-1 (Germline survival defective-1): (RNAi) WBPaper00033153
- fog-1 (RRM domain-containing protein): (RNAi) WBPaper00026645
- let-545: (allele) WBPaper00002829
- rpoa-2 (DNA-directed RNA polymerase I subunit RPA2 homolog): (allele) WBPaper00044530
- arl-5 (ADP-ribosylation factor-like protein 5): (RNAi) WBPaper00024631
- let-355 (RNA helicase): (allele) WBPaper00002829
- mdf-1 (uncharacterized protein): (RNAi) WBPaper00031557
- lst-1 (Lateral signaling target 1 protein): (RNAi) WBPaper00044909
- him-14 (MutS protein homolog him-14): (RNAi) WBPaper00038112
- sma-2 (Dwarfin sma-2;MH2 domain-containing protein): (RNAi) WBPaper00027027
- lag-1 (Suppressor of hairless protein homolog): (allele) WB:WBVar00241097
- capg-2 (CAP-G condensin subunit): (allele) WBPaper00032450
- aak-1 (5'-AMP-activated protein kinase catalytic subunit alpha-1): (RNAi) WBPaper00027027
- gon-1 (A disintegrin and metalloproteinase with thrombospondin motifs gon-1;Peptidase M12B domain-containing protein): (allele) WB:WBVar00143863
- mpk-1 (Mitogen-activated protein kinase mpk-1): (RNAi) WBPaper00028947
- gld-2 (Poly(A) RNA polymerase gld-2;polynucleotide adenylyltransferase): (allele) WBPaper00002829; (allele) WBPaper00032182

Further genes annotated to more specific terms (208):
usp-48, prp-21, snu-66, drh-3, bir-2, sap-49, hop-1, rnp-2, mes-4, puf-8, gpx-1, mog-1, ego-4, cyl-1, hmg-4, spd-2, nath-10, K07F5.12, riok-1, prom-1, K09E4.1, dnj-22, nlp-48, rgr-1, K12H4.3,
efl-1, sftb-1, rfc-1, mtr-4, R05D3.12, sun-1, K01G5.10, gut-2, rsa-1, cus-2, ceh-22, map-2, rnp-6, cacn-1, fncm-1, rab-18, daf-1, smr-1, dcaf-13, fog-3, stip-1, mes-2, pgs-1, crls-1, npp-1,
C47E8.t1, lin-45, C52E4.7, cyn-4, prp-31, daf-8, F55F8.2, C48E7.1, mog-4, cyk-4, phb-1, eif-4A3, ser-3, csr-1, Y47G6A.9, top-3A, rnf-113, hrpu-1, yju-2, dsl-4, btb-20, ddx-23, K09H11.11, rpl-11.1, air-2,
skr-2, mog-3, sfa-1, gck-1, lsm-5, meg-2, dxbp-1, B0511.19, F02E9.3, cec-7, syf-2, prp-18, R11.t2, ego-3, Y46G5A.t1, lsm-7, gon-14, daf-2, uaf-1, mog-7, hlh-12, dsl-2, spig-1, dbd-5, daf-9,
sys-1, dsl-7, dhc-1, gon-16, pro-1, W07E6.5, F26E4.7, ify-1, cdk-2, knl-3, npp-12, C37A2.t1, apx-1, wdr-12, kbp-3, piga-1, txt-17, prp-9, vrk-1, thoc-2, F37C12.14, arg-1, toe-1, vbh-1, R11.t3,
ego-5, ddb-1, grl-17, ddx-15, cfim-2, F57B9.8, dsl-6, lsm-1, W04D2.4, prp-4, gck-3, ZK1127.5, mes-3, snrp-200, F13C5.1, E02H1.1, C47E8.11, dsl-5, rnp-5, T26A8.4, fzr-1, mdf-2, dsl-1, him-10, mett-10,
mff-2, C18D4.t1, sluh-7, rsp-4, ksr-2, cpb-3, prp-17, mek-2, dsl-3, gasr-8, T19A6.4, met-2, dlc-1, isy-1, nft-1, him-4, D1046.6, lin-41, Y65B4A.8, bub-1, tim-1, mppe-1, C52E4.12, mfap-1, hlh-2,
nsun-1, cye-1, F46A9.15, rbmx-2, spp-10, T20B12.7, ndc-80, ekl-1, mog-5, pold-1, R13A5.7, let-716, emb-30, set-22, snf-10, F45E12.5, gon-15, rbm-22, spd-5, gon-11, rpa-2, T10B5.3, teg-4, byn-1, pap-1,
gtf-2H1, phb-2, ego-1, snu-23, ncbp-2, gcy-33, cyn-15, tcer-1
